Organism: Homo sapiens
Source: Enrichr library ARCHS4 IDG Coexp
Set type: genes whose expression correlates most with the named gene across public RNA-seq samples
Resource: http://amp.pharm.mssm.edu/archs4

Genes (299):
EFHC1, WHAMMP3, WFDC1, FAM228B, RP11-47I22.4, RAD51D, TMEM106B, TMEM45A, HSD17B2, RP11-484L7.2, CNTNAP3B, ZDHHC15, TBC1D32, C2orf92, MIPOL1, PGM5P2, ACOT11, GADL1, TMEM212, DYNAP, RP11-153M7.3, RP11-308D16.2, MORC4, OPHN1, ANKLE1,
NOPCHAP1, MBD5, ZNF445, ACKR2, GSTO2, RP11-536C10.3, HTRA4, CCDC169, CSTPP1, PRDM5, GALR1, ARHGEF9, KCNC4, LINC02898, ZNF670-ZNF695, RP11-44F14.1, NEDD4, HLA-L, AC024560.3, DNM1P51, ADAM32, RP11-749H20.3, CMSS1, CCDC90B, ZNF37BP,
ASB4, SHISA9, CHMP1B2P, CFAP69, KCNE4, KCNB1, PGBD2, OLA1P3, NPAP1, SCART1, ZNF224, CFL1P1, DELEC1, NTRK3, CECR7, NXNL2, KLRD1, RP11-10O17.1, FAM241A, LHFPL5, POU5F2, STARD8, ANKRD20A19P, SLC22A25, NFX1,
TTC7B, CRYBB2P1, KIAA2012, WTIP, RP11-9J18.1, PATE4, ZC3H11D, INTU, KYNU, SPTLC3, ANKEF1, SHC4, ZNF333, CTD-2554C21.2, PEAK1, ZNF365, ADAMTSL3, IQCF3, TPTEP1, CCDC171, RP11-74M13.4, PRDM7, ARHGAP28, SUCLG2P4, HLA-DQA1,
ORC4, RGSL1, TRAPPC3L, AP4S1, CCDC148, CFAP92, EFCAB6, RP5-1000K24.2, ATXN3, MAB21L3, FOXD4L5, ZNF471, GSTM2, HNRNPA1P54, LCLAT1, ATP5F1AP10, AC009299.4, TRIM4, C4orf36, REDIC1, FGF13, GLB1L3, C4BPB, EFCAB5, MCF2L2,
MTRFR, DNAJC10, RP11-526A4.1, CFAP54, SULT1B1, CHRM5, TPH2, FAM111B, AP002962.1, PPP5D1P, IGFL4, RP5-1063M23.3, CTD-2311M21.2, ZNF562, RP11-455G16.1, LDHAL6CP, BMS1P17, CCDC30, ALPK1, GOLGA2P5, CAPS2, APOL4, NUDT9, SHPRH, RP11-124L9.2,
SULT1C5P, PHACTR3, HYKK, UGGT2, CDKL5, FAM221A, TEX35, EFCAB12, AL138479.3, TEX9, TCTN1, ZNF780A, MGAT4C, AC004076.7, RP11-646I6.3, ABCC9, FRK, KCNJ5, RP11-822E23.6, EFCAB3, EPPIN, FAM169BP, SPATA6L, ZSCAN30, KIF6,
RP11-574M7.1, KIR3DX1, ASB3, RDH16, ATP9B, CCDC144BP, C12orf76, MC2R, ANKRD20A3P, CLN5, BEND6, ASTN2, PCDHA4, MYLK3, PUS7L, SSTR2, SZT2, ARL17A, EPB41L4A, AKR1B15, ZBTB8B, RP11-169L17.3, REXO1L1P, RP11-453N18.1, SLFN12L,
OR11A1, DPY19L2P2, DMAC2L, HELB, XRCC2, ZNF519, ZNF280D, ZNF480, GOLGA2P11, UNC80, DDHD1, BLOC1S6, FAM47E, ANKRD20A8P, GNRHR2, RP11-307A17.2, PCSK5, AMN1, B4GALNT2, MYORG, MMS22L, XAF1, PARP15, GLIPR1L2, USP33,
KIAA1328, CYB5R4, CYP3A5, GYG2P1, CYB5R5, FOXL2NB, PKD1L2, HTN1, ZNF667, ZNF382, ANKRD36BP2, FTO, NPFFR1, FBXL2, SRD5A1, GH1, NEGR1, TMC2, RPS4XP5, POTEC, CCDC144A, RNFT2, STK3, SLC14A2, ODF2L,
FGGY, MAS1, ACBD7, TIGD1, TTC34, RPAP2, ASPA, TOGARAM2, LECT2, LCN15, WDPCP, ABCA9, HTN3, AC008072.1, CACNB4, RP11-386I23.1, GPR137C, KLF8, FYB2, ERVW-1, FSIP2, STK33, C2orf81, MAGI2, ZNF37A,
ATP10B, SFT2D2, RP1-76C18.1, C12orf60, TCAF2, TPTE2P2, OPRM1, AL023806.1, ALG11, CYSLTR1, GTF2IP7, TMEM182, CCDC125, INO80C, FCRL5, RASEF, NAV3, CCDC122, RSPRY1, LINC00680, CYP46A1, ROCK1P1, UTS2B, PPIAL4G

Gene list: KCNV1 IDG ionchannel ARCHS4 coexpression
